# mitotic chromosome condensation (GO:0007076)

Organism: Caenorhabditis elegans
Source: WormEnrichr library GO Biological Process AutoRIF
Set type: genes linked to the term through PubMed papers that mention both

Genes (31):
- cdc-48.2 (Transitional endoplasmic reticulum ATPase homolog 2)
- coh-1 (Rad21/Rec8-like protein C-terminal eukaryotic domain-containing protein;Rad21_Rec8 domain-containing protein)
- dpy-27 (Chromosome condensation protein dpy-27)
- smc-3 (Structural maintenance of chromosomes protein 3)
- coh-3 (Rad21/Rec8-like protein C-terminal eukaryotic domain-containing protein)
- tlk-1 (Protein kinase domain-containing protein;Serine/threonine-protein kinase tousled-like 1)
- sep-1 (Separin homolog sep-1)
- prom-1 (FBXO47 ARM repeats region domain-containing protein)
- ran-1 (GTP-binding nuclear protein ran-1)
- mdh-1 (Malate dehydrogenase, cytoplasmic)
- mix-1 (Mitotic chromosome and X-chromosome-associated protein mix-1)
- cdk-1 (Cyclin-dependent kinase 1)
- knl-2 (Kinetochore null protein 2)
- scc-3 (Cohesin subunit scc-3)
- rbx-1 (RING-box protein 1)
- set-4 (Histone-lysine N-methyltransferase Suv4-20)
- set-1 (Histone-lysine N-methyltransferase set-1;SET domain-containing protein)
- sir-2.1 (NAD-dependent protein deacetylase sir-2.1)
- scc-1 (Sister chromatid cohesion protein 1)
- cul-2 (Cullin-2)
- elc-1 (Elongin-C)
- cki-1 (Cyclin-dependent kinase inhibitor 1)
- rec-8 (Meiotic recombination protein rec-8)
- smc-4 (Structural maintenance of chromosomes protein 4)
- cki-2 (Cyclin-dependent kinase inhibitor domain-containing protein)
- air-2 (Aurora/IPL1-related protein kinase 2)
- cyb-3 (G2/mitotic-specific cyclin-B3)
- mel-28 (Protein mel-28)
- cdc-48.1 (Transitional endoplasmic reticulum ATPase homolog 1)
- elb-1 (Ubiquitin-like domain-containing protein)
- lig-4 (DNA ligase IV)
